Disease: hereditary spastic paraplegia 39
Species: Saccharomyces cerevisiae S288C
Database: Alliance of Genome Resources disease annotations
Description: A hereditary spastic paraplegia that has material basis in mutation in the PNPLA6 gene on chromosome 19p13.
Identifier: DOID:0110790
Synonyms: autosomal recessive spastic paraplegia 39; autosomal recessive spastic paraplegia type 39; NTEMND; NTE-related motor neuron disorder; spastic paraplegia 39; spastic paraplegia due to neuropathy target esterase mutation
Parent terms: is a autosomal recessive disease; is a hereditary spastic paraplegia
Evidence codes: IEA electronic annotation

Associated genes (1):
- NTE1 (lysophospholipase): implicated via orthology, IEA based on PNPLA6 (Hsa)
